Organism: Homo sapiens
Source: Harmonizome dataset Klijn et al., Nat. Biotechnol., 2015 Cell Line Gene Mutation Profiles
Set type: cell line
Association: gene-cell line associations by mutation of gene in cell line
Measurement: single nucleotide polymorphism by microarray

Genes (135):
- ACACB (acetyl-CoA carboxylase beta)
- ACSF3 (acyl-CoA synthetase family member 3)
- ADGRL2 (adhesion G protein-coupled receptor L2)
- AHDC1 (AT-hook DNA binding motif containing 1)
- ALDH3A2 (aldehyde dehydrogenase 3 family member A2)
- ANKRD26 (ankyrin repeat domain 26)
- ANKRD52 (ankyrin repeat domain 52)
- ARHGDIG (Rho GDP dissociation inhibitor gamma)
- ASXL1 (ASXL transcriptional regulator 1)
- ATG4C (autophagy related 4C cysteine peptidase)
- ATXN2L (ataxin 2 like)
- BAZ2B (bromodomain adjacent to zinc finger domain 2B)
- BCL9L (BCL9 like)
- BOD1L2 (biorientation of chromosomes in cell division 1 like 2)
- BOP1 (BOP1 ribosomal biogenesis factor)
- BRAP (BRCA1 associated protein)
- BRME1 (break repair meiotic recombinase recruitment factor 1)
- CABLES2 (Cdk5 and Abl enzyme substrate 2)
- CABP4 (calcium binding protein 4)
- CARS1 (cysteinyl-tRNA synthetase 1)
- CBLN1 (cerebellin 1 precursor)
- CD46 (CD46 molecule)
- CDK6 (cyclin dependent kinase 6)
- CDKL1 (cyclin dependent kinase like 1)
- CEBPG (CCAAT enhancer binding protein gamma)
- CEP152 (centrosomal protein 152)
- CERCAM (cerebral endothelial cell adhesion molecule)
- CHD6 (chromodomain helicase DNA binding protein 6)
- CIC (capicua transcriptional repressor)
- COL6A2 (collagen type VI alpha 2 chain)
- CRACR2B (calcium release activated channel regulator 2B)
- CTC1 (CST telomere replication complex component 1)
- CTNND1 (catenin delta 1)
- CTTNBP2NL (CTTNBP2 N-terminal like)
- CUL4A (cullin 4A)
- CUL9 (cullin 9)
- CWF19L2 (CWF19 like cell cycle control factor 2)
- DAPK1 (death associated protein kinase 1)
- DDIT4 (DNA damage inducible transcript 4)
- DMXL2 (Dmx like 2)
- DOK3 (docking protein 3)
- DST (dystonin)
- EFR3A (EFR3 homolog A)
- EIF2AK3 (eukaryotic translation initiation factor 2 alpha kinase 3)
- ETAA1 (ETAA1 activator of ATR kinase)
- FAM161B (FAM161 centrosomal protein B)
- FEN1 (flap structure-specific endonuclease 1)
- FNBP1L (formin binding protein 1 like)
- GBF1 (golgi brefeldin A resistant guanine nucleotide exchange factor 1)
- GBP1 (guanylate binding protein 1)
- HECTD4 (HECT domain E3 ubiquitin protein ligase 4)
- HMGCL (3-hydroxy-3-methylglutaryl-CoA lyase)
- HSBP1 (heat shock factor binding protein 1)
- IGSF9B (immunoglobulin superfamily member 9B)
- ITSN1 (intersectin 1)
- JDP2 (Jun dimerization protein 2)
- JMJD8 (jumonji domain containing 8)
- KCTD1 (potassium channel tetramerization domain containing 1)
- KDM5A (lysine demethylase 5A)
- KIF20A (kinesin family member 20A)
- KIF22 (kinesin family member 22)
- KRAS (KRas proto-oncogene, GTPase)
- LEPROTL1 (leptin receptor overlapping transcript like 1)
- LMBRD2 (LMBR1 domain containing 2)
- LMLN (leishmanolysin like peptidase)
- LRP5 (LDL receptor related protein 5)
- LSS (lanosterol synthase)
- MAP3K1 (mitogen-activated protein kinase kinase kinase 1)
- MBD6 (methyl-CpG binding domain protein 6)
- MCAM (melanoma cell adhesion molecule)
- MPPE1 (metallophosphoesterase 1)
- NBEAL2 (neurobeachin like 2)
- NIPSNAP2 (nipsnap homolog 2)
- NME7 (NME/NM23 family member 7)
- NSMCE2 (NSE2 SUMO ligase component of SMC5/6 complex)
- NUMBL (NUMB like endocytic adaptor protein)
- PARD6G (par-6 family cell polarity regulator gamma)
- PCBP2 (poly(rC) binding protein 2)
- PCNX2 (pecanex 2)
- PEX13 (peroxisomal biogenesis factor 13)
- PHIP (PHIP subunit of CUL4-Ring ligase complex)
- PLCE1 (phospholipase C epsilon 1)
- PLEC (plectin)
- PLPP2 (phospholipid phosphatase 2)
- PLXNB2 (plexin B2)
- PNPLA2 (patatin like domain 2, triacylglycerol lipase)
- PPP1R13B (protein phosphatase 1 regulatory subunit 13B)
- PPP1R13L (protein phosphatase 1 regulatory subunit 13 like)
- PPP4C (protein phosphatase 4 catalytic subunit)
- PRG4 (proteoglycan 4)
- RABGAP1L (RAB GTPase activating protein 1 like)
- RAI14 (retinoic acid induced 14)
- RALGAPB (Ral GTPase activating protein non-catalytic subunit beta)
- RAVER2 (ribonucleoprotein, PTB binding 2)
- RB1CC1 (RB1 inducible coiled-coil 1)
- RBL1 (RB transcriptional corepressor like 1)
- RC3H1 (ring finger and CCCH-type domains 1)
- RDH5 (retinol dehydrogenase 5)
- RGCC (regulator of cell cycle)
- RIN3 (Ras and Rab interactor 3)
- RNF145 (ring finger protein 145)
- SEC61A2 (SEC61 translocon subunit alpha 2)
- SERINC5 (serine incorporator 5)
- SIX5 (SIX homeobox 5)
- SLC38A10 (solute carrier family 38 member 10)
- SLC39A14 (solute carrier family 39 member 14)
- SLC39A6 (solute carrier family 39 member 6)
- SMC4 (structural maintenance of chromosomes 4)
- SNX15 (sorting nexin 15)
- SORL1 (sortilin related receptor 1)
- ST6GALNAC6 (ST6 N-acetylgalactosaminide alpha-2,6-sialyltransferase 6)
- STAMBPL1 (STAM binding protein like 1)
- TAF1 (TATA-box binding protein associated factor 1)
- TFRC (transferrin receptor)
- TNRC6A (trinucleotide repeat containing adaptor 6A)
- TOP2A (DNA topoisomerase II alpha)
- TRIP10 (thyroid hormone receptor interactor 10)
- TRMT1L (tRNA methyltransferase 1L)
- TSC2 (TSC complex subunit 2)
- TTC28 (tetratricopeptide repeat domain 28)
- TUFT1 (tuftelin 1)
- URB1 (URB1 ribosome biogenesis factor)
- USP53 (ubiquitin specific peptidase 53)
- WDR19 (WD repeat domain 19)
- ZFPM1 (zinc finger protein, FOG family member 1)
- ZIK1 (zinc finger protein interacting with K protein 1)
- ZMYM5 (zinc finger MYM-type containing 5)
- ZNF112 (zinc finger protein 112)
- ZNF48 (zinc finger protein 48)
- ZNF579 (zinc finger protein 579)
- ZNF598 (zinc finger protein 598, E3 ubiquitin ligase)
- ZNF616 (zinc finger protein 616)
- ZNF786 (zinc finger protein 786)
- ZNHIT2 (zinc finger HIT-type containing 2)
- ZXDB (zinc finger X-linked duplicated B)

Gene set: PK-45H
A immortal human cell line cell that has the characteristics: Human pancreatic carcinoma cell line, the same patient as RCB2141. TKG0491(Deposited from Tohoku Univ.). (Cell Line Ontology, CLO_0050106)
